ZBTB42 (zinc finger and BTB domain containing 42)
Homo sapiens, ChEA3 tissue library, lung

Content: genes co-expressed with the factor in samples of this tissue

Co-expressed genes (300):
CAMSAP3, CDC50B, CYB561, VWA1, APH1A, CDC42BPG, FOXP4, DGCR2, ZBTB7B, TMEM94, ESRP2, IL17RE, MMP15, RAB40C, PWWP2B, SREBF2, LRRC75B, LRP5, BAG6, NKX2-1, ZBTB22, PRSS8, IL17RC, TRAF4, PATZ1,
ATP1A1, TJP3, AKT1, PTPRU, SOWAHB, CMTM8, CGN, IRX5, SLC38A10, PPL, RPL7P53, ARHGEF16, PACSIN2, SCNN1A, FOXA1, SMARCD2, KCNK5, TMEM125, DDR1, EVPL, PI4K2B, HDAC11, NHSL3, DHCR24, CDS1,
ARRDC1, OR7E26P, SLC25A23, PLXNB2, AKAP1, RP11-173A6.2, SPINT1, RUSF1, BCAM, TMEM63B, PIGQ, EPS8L2, ILRUN, BSPRY, EPCAM, SPTLC1P5, TNRC18, ARHGEF19, CERS2, RP11-316M21.9, RP4-595K12.1, ILDR1, RPL36P2, RP11-972L6.2, CACFD1,
PTPRF, DLG3, RGL2, RP5-1187M17.10, RPL23AP73, GPRC5C, KCNS3, MBIP, MYH14, SACK1E, HID1, TRAJ29, MFSD6L, RAB25, RP3-412A9.12, MUC1, RBBP8NL, GHDC, SDC4, SLC9A3P3, ACTN4P2, GRAMD4, CNOT12, TRAJ39, LMTK3,
MAPK13, CTD-2302E22.1, CUEDC1, PBX2, RP1-272E8.1, BRPF3, PPP1R26, IRX3, CEP170B, RAB17, SELENBP1, PHF2, NIBAN2, ZNF768, TTC9, NAPSA, ANKRD65, PICK1, RP4-633I8.3, CNN2P1, PLEKHA7, CTNNBIP1, ESRRA, MKNK2, ITPR3,
RHOBTB2, CNNM4, CANT1, CNKSR1, RPL23AP30, CRACR2B, NECTIN4, AC234582.1, GLYR1, PEX5, RNF145, ERBB3, QARS, LTBP3, TMPRSS2, CHMP4B, STARD10, GNAI2P1, LSM14B, PGAP6, CRTAC1, FHDC1, BOLA2P3, TRAJ6, RP11-2C24.9,
RPL23AP59, ALDH5A1, CHTF8, RASSF7, GRID2IP, CEBPA, AGRN, PPP1R13B, ABCA3, LRATD2, SACK1H, ELMO3, MLLT1, SERPINA11, KDF1, ST14, CACNA2D2, MID1IP1, LSR, SGPP2, GOLPH3, MARK2, TM7SF2, BICDL2, RXRB,
RAP1GAP, RPL5P10, ADAM15, VPS51, ANAPC2, SLC39A1, RAI1, ZNF664, USP19, LGI3, ABHD17C, MYO1D, PRKCZ, FBRS, LGALS3BP, JUP, TMPRSS13, AHCYL2, ARFGEF3, SDC1, KLF5, SFTPD, MST1R, CTNNB1, NHERF2,
NCOR2, LPCAT1, RP11-27M5.1, SPRED2, KHNYN, CMTM4, B3GNT8, LRRC45, UBQLN4, DTX4, EPS8L1, PPIAP20, AQP3, PRSS22, RP11-373E16.1, PI4KB, ATXN7L3, FBXW4, ARVCF, ATP2C2, ZNF512B, C8orf82, FOXA2, LRIG1, SCRIB,
CELSR1, COBL, DVL1, ENSA, ATP1B1, MAGEF1, SERTAD4, SEC13P1, RP11-487E1.2, SMPDL3B, NECTIN2, HIP1R, FBRSL1, TRIM8, SHROOM3, NACAP2, ZNF687, RP11-641C17.2, TTC39A, DAB2IP, TMEM54, DESI2, TLE2, KRT18P51, B4GALNT3,
APLP2, RTN4RL1, ELF3, BMF, SLC44A3, CLDN4, TLE5, CTDSP2, BCL9, BOK, SMTNL1, CLDN7, NOXA1, AC096775.2, CLSTN1, PUM2, DYNLL2, SH3GLB2, MGRN1, SSH3, ZNF710, CDC42EP1, VPS37C, AC007325.2, THNSL2,
GNAS, SBF1, FAAH, PAK6, AC104651.2, TOB2, TEF, SPRING1, RPL18AP8, RP11-428J1.2, HOOK1, RBM15B, LRP10, SFTA3, ARSD, MED25, GIPC1, NECAB3, GRHL2, GSE1, BCR, LLGL2, C1orf116, APP, GPC4
